Organism: Danio rerio
Source: Alliance of Genome Resources disease annotations
Evidence codes: IEA electronic annotation

Associated genes (4):
- lmnb1 (lamin B1): implicated via orthology, IEA based on LamC (Dme)
- lmnl3 (lamin L3): implicated via orthology, IEA based on LamC (Dme)
- lmna (lamin A): implicated via orthology, IEA based on LMNA (Hsa), LamC (Dme)
- lmnb2 (lamin B2): implicated via orthology, IEA based on LamC (Dme)

Disease: autosomal dominant Emery-Dreifuss muscular dystrophy 2
An Emery-Dreifuss muscular dystrophy that has material basis in an autosomal dominant mutation of the LMNA gene on chromosome 1q22.
Identifier: DOID:0070247
Synonyms: autosomal dominant limb-girdle muscular dystrophy type 1B; EDMD2; EMD2; Emery Dreifuss muscular dystrophy 2; Emery-Dreifuss muscular dystrophy, autosomal dominant; Hauptmann-Thannhauser muscular dystrophy
Parent terms: is a autosomal dominant limb-girdle muscular dystrophy; is a Autosomal Emery-Dreifuss Muscular Dystrophy
